Organism: Homo sapiens
Source: DSigDB
Evidence: kinase inhibitor profiling, Roche panel

Targets (9):
- FLT3 (fms related receptor tyrosine kinase 3): Ki 10.0 nM
- MINK1 (misshapen like kinase 1): Ki 6.30957 nM
- CDK9 (cyclin dependent kinase 9): Ki 3.98107 nM
- MAP4K4 (mitogen-activated protein kinase kinase kinase kinase 4): Ki 6.30957 nM
- CDC7 (cell division cycle 7): Ki 0.199526 nM
- CDK5 (cyclin dependent kinase 5): Ki 6.30957 nM
- PRKD3 (protein kinase D3): Ki 10.0 nM
- CDK2 (cyclin dependent kinase 2): Ki 10.0 nM
- DYRK1A (dual specificity tyrosine phosphorylation regulated kinase 1A): Ki 1.0 nM

Compound: Kinome_242
